Compound: SIS17
Species: Homo sapiens
Database: Probes & Drugs

Targets (4):
- HDAC11 (histone deacetylase 11): biochemical pActivity 6.08; cellular pActivity 6.26
- HDAC8 (histone deacetylase 8): biochemical pActivity 5.22
- HDAC1 (histone deacetylase 1): cellular pActivity 4.03
- HDAC6 (histone deacetylase 6): cellular pActivity 4.11
